Organism: Schizosaccharomyces pombe
Source: Gene Ontology annotations
Aspect: biological process
Evidence codes: IBA biological aspect of ancestor; IDA direct assay; IEA electronic annotation; IMP mutant phenotype

Genes annotated directly (3):
- gsa1: involved in, IMP PMID:2894829; IDA PMID:8914526; IMP PMID:9017391; IEA; 1 more
- gcs2 (glutamate-cysteine ligase regulatory subunit Gcs2): involved in, IEA; IBA
- gcs1 (glutamate-cysteine ligase Gcs1): involved in, IMP PMID:2894829; IMP PMID:7608113; IMP PMID:8619315; IMP PMID:9017391; 2 more

GO term: glutathione biosynthetic process
The chemical reactions and pathways resulting in the formation of glutathione, the tripeptide glutamylcysteinylglycine, which acts as a coenzyme for some enzymes and as an antioxidant in the protection of sulfhydryl groups in enzymes and other proteins.
Identifier: GO:0006750
Synonyms: glutathione anabolism; glutathione biosynthesis; glutathione formation; glutathione synthesis
Parent terms: is a glutathione metabolic process; is a nonribosomal peptide biosynthetic process; is a modified amino acid biosynthetic process; is a sulfur compound biosynthetic process
